Organism: Mus musculus
Source: Alliance of Genome Resources curated wild-type expression
Aspect: anatomical structure

Genes expressed here (1):
- Fap (fibroblast activation protein): (TS23, RNA in situ) PMID:21267068

Structure: omental bursa parietal mesothelium
Identifier: EMAPA:16891
Parent terms: is a peritoneum parietal mesothelium; part of omental bursa mesothelium
